# response to fibroblast growth factor

Organism: Homo sapiens
Source: Harmonizome dataset GO Biological Process Annotations 2023
Set type: biological process
Association: gene-biological process associations from curated gene annotations
Measurement: association by literature curation

Any process that results in a change in state or activity of a cell or an organism (in terms of movement, secretion, enzyme production, gene expression, etc.) as a result of a fibroblast growth factor stimulus. (Gene Ontology, GO_0071774)

Genes (21):
- CCL2 (C-C motif chemokine ligand 2)
- CCL5 (C-C motif chemokine ligand 5)
- CD44 (CD44 molecule (IN blood group))
- CRIPTO (cripto, EGF-CFC family member)
- CXCL8 (C-X-C motif chemokine ligand 8)
- DLL4 (delta like canonical Notch ligand 4)
- DSTYK (dual serine/threonine and tyrosine protein kinase)
- EGR3 (early growth response 3)
- ELK1 (ETS transcription factor ELK1)
- HYAL1 (hyaluronidase 1)
- HYAL2 (hyaluronidase 2)
- IER2 (immediate early response 2)
- ITGB1BP1 (integrin subunit beta 1 binding protein 1)
- NDNF (neuron derived neurotrophic factor)
- NR4A1 (nuclear receptor subfamily 4 group A member 1)
- SETX (senataxin)
- SFRP1 (secreted frizzled related protein 1)
- TBX1 (T-box transcription factor 1)
- ZFP36 (ZFP36 zinc finger CCCH-type)
- ZFP36L1 (ZFP36 like 1 zinc finger CCCH-type)
- ZFP36L2 (ZFP36 like 2 zinc finger CCCH-type)

Link: http://amigo.geneontology.org/amigo/term/GO_0071774
